GTP metabolic process
Caenorhabditis elegans, Gene Ontology annotations

The chemical reactions and pathways involving GTP, guanosine triphosphate.

Identifier: GO:0046039
Synonyms: GTP metabolism
Parent terms: is a nucleoside triphosphate metabolic process; is a purine ribonucleotide metabolic process; is a purine ribonucleoside triphosphate metabolic process
Child terms with annotated genes: GTP biosynthetic process (2)
Aspect: biological process
Evidence codes: IDA direct assay

Genes annotated directly (1):
- ntp-1 (Nucleoside-triphosphatase ntp-1): involved in, IDA PMID:15102851

Further genes annotated to more specific terms (2):
ndk-1, T22D1.3
